Curated Gene Ontology annotations of one organism
Evidence codes: ISS sequence or structural similarity

mitochondrial inner membrane (cellular component, GO:0005743)
- MT-CYB (Cytochrome b): located in, ISS

Organism: Eryx elegans
